BETA-CCM
Homo sapiens, DGIdb

Targets (4):
- CYP1A2 (cytochrome P450 family 1 subfamily A member 2): DTC
- CYP2C19 (cytochrome P450 family 2 subfamily C member 19): DTC
- CYP3A4 (cytochrome P450 family 3 subfamily A member 4): DTC
- HSD17B10 (hydroxysteroid 17-beta dehydrogenase 10): DTC
